Organism: Escherichia coli K-12
Source: Gene Ontology annotations
Aspect: molecular function
Evidence codes: IDA direct assay; IEA electronic annotation

Genes annotated directly (1):
- trmL: enables, IDA PMID:20855540; IEA

GO term: tRNA (cytidine(34)-2'-O-ribose)-methyltransferase activity
Catalysis of the reaction: cytidine(34) in tRNA + S-adenosyl-L-methionine = 2'-O-methylcytidine(34) in tRNA + H+ + S-adenosyl-L-homocysteine.
Identifier: GO:0141098
Synonyms: tRNA (cytidine 34-2'-O)-methyltransferase activity; tRNA (cytidine(34)-2'-O)-methyltransferase activity
Parent terms: is a tRNA (cytidine) methyltransferase activity
